# LLC_271, allen brain

Organism: Homo sapiens
Source: Human Reference Atlas ASCT+B tables
Organ: allen brain
References: Siletti, Kimberly et al. 2022. "Transcriptomic diversity of cell types across the adult human brain." bioRxiv. https://doi.org/10.1101/2022.10.12.511898; https://doi.org/10.1101/2022.10.12.511898

Gene markers (3):
- ADGRG6 (adhesion G protein-coupled receptor G6)
- RP11-563D10.1
- SFRP1 (secreted frizzled related protein 1)

Located in: gray matter of forebrain
